Disease: stage, neuroblastoma
Species: Homo sapiens
Database: DisGeNET, all sources
UMLS: C0280216
Class: Neoplastic Process

Score below 0.1, mostly text-mined (27):
- MYCN (MYCN proto-oncogene, bHLH transcription factor)
- FOXO3 (forkhead box O3)
- ATM (ATM serine/threonine kinase)
- ATRX (ATRX chromatin remodeler)
- BARD1 (BRCA1 associated RING domain 1)
- CASP8 (caspase 8)
- CD81 (CD81 molecule)
- CDKN2D (cyclin dependent kinase inhibitor 2D)
- DFFA (DNA fragmentation factor subunit alpha)
- EMD (emerin)
- FYN (FYN proto-oncogene, Src family tyrosine kinase)
- GCY (growth control, Y chromosome influenced)
- IFNG (interferon gamma)
- ITGA6 (integrin subunit alpha 6)
- NCAM1 (neural cell adhesion molecule 1)
- NME1 (NME/NM23 nucleoside diphosphate kinase 1)
- PTPRC (protein tyrosine phosphatase receptor type C)
- SDCBP (syndecan binding protein)
- SDHD (succinate dehydrogenase complex subunit D)
- SMARCD3 (SWI/SNF related BAF chromatin remodeling complex subunit D3)
- STAT1 (signal transducer and activator of transcription 1)
- TERT (telomerase reverse transcriptase)
- TH (tyrosine hydroxylase)
- TP53 (tumor protein p53)
- N4BP1 (NEDD4 binding protein 1)
- TNIP1 (TNFAIP3 interacting protein 1)
- SESN3 (sestrin 3)
